Organism: Drosophila melanogaster
Source: FlyEnrichr library GO Biological Process GeneRIF Predicted zscore
Set type: genes predicted for the term from their co-expression with genes already linked to it

Genes (21):
- Ada2a (transcriptional Adaptor 2a)
- AGO1 (Argonaute-1)
- aPKC (atypical protein kinase C)
- Brf (Brf RNA polymerase III subunit)
- Cap-H2 (Chromosome associated protein H2)
- Dark (Death-associated APAF1-related killer)
- Fak (Focal adhesion kinase)
- kuz (kuzbanian)
- Lam (Lamin)
- msl-2 (male-specific lethal 2)
- pod1 (pod1 coronin)
- robo1 (roundabout 1)
- robo2 (roundabout 2)
- S6kII (Ribosomal protein S6 kinase II)
- sd (scalloped)
- Src42A (Src oncogene at 42A)
- su(f) (suppressor of forked)
- tara (taranis)
- TBPH (TAR DNA-binding protein-43 homolog)
- unc-5 (unc-5)
- Wnt5 (Wnt oncogene analog 5)

Gene set: regulation of synapse assembly (GO:0051963)
